Gene set: MP:0002988 decreased urine osmolality
Species: Mus musculus
Database: Enrichr library MGI Mammalian Phenotype 2017
Set type: genes associated with a phenotype

Genes (46):
Slc12a1, Nedd4l, Sirt1, Kcnj1, Tfap2b, Slc4a11, Slc14a2, Ace, Aqp3, Wwtr1, Cyp11b1, Tgfb1, Vamp8, Avpr2, Ptger1, Bsnd, Adcy6, Cd63, Akr1b1, Slc14a1, Agt, Nlrp6, Lin7c, Slc5a2, Slc2a9,
Aqp2, Uox, Scarb2, Slc4a1, Umod, Atp6v1b1, Aqp11, Cltrn, Avp, Npr3, Gnas, Aplnr, Ift88, Slc4a4, Clcnka, Cldn2, Cln3, Pla2g4a, Ppp3ca, REN, Aqp4
